Organism: Mus musculus
Source: Gene Ontology annotations
Aspect: molecular function
Evidence codes: IEA electronic annotation; ISO sequence orthology; ISS sequence or structural similarity

Genes annotated directly (1):
- Ears2 (glutamyl-tRNA synthetase 2, mitochondrial): enables, IEA; ISS; ISO

GO term: glutamate-tRNA(Gln) ligase activity
Catalysis of the reaction: tRNA(Glx) + L-glutamate + ATP = glutamyl-tRNA(Glx) + diphosphate + AMP.
Identifier: GO:0050561
Synonyms: glutamate-tRNAGln ligase activity
Parent terms: is a aminoacyl-tRNA ligase activity
